Testis Male 70-79
Homo sapiens, Enrichr library GTEx Tissues V8 2023

Set type: genes expressed above or below average in a tissue or tissue sample
Resource: https://gtexportal.org/home/

Up-regulated or higher (100):
TSPY4 PAGE2B KRTAP20-4 ISYNA1 DCAF8L2 RFPL3 ZNF560 SPMIP10 WNK3 TAF7L POTEA LCNL1 PRAME FOXN4 CCDC150 DPPA2 GDPD4 ASB9 CLEC12B GOLGA6L22 COX7B2 MAGEA4 GLIPR1L1 PRSS41 IL21
GLUD2 IGLL1 TCL1B OVOL3 HES3 PAGE1 TBX22 PRND SSX3 FATE1 TSPY10 FNDC7 TSPY2 KEL FAM236A UTF1 VCX2 MAGEB4 ESPN HMGN5 DEFB119 ANHX MS4A13 CBX2 XAGE5
C7orf33 GOLGA8F CST9L OR1C1 DEFB123 GPX6 OR7A10 MEIKIN FOXR1 MAGEA11 KCNK13 MAGEA1 CT45A10 MRGPRG EPPIN SLC9C2 OR2F2 PRSS38 KRABD1 OR1R1 ZNF705G GBX1 PRDM7 CCDC38 WFDC6
COX8C PASD1 NXF3 SAGE1 CGB1 SLC52A3 SPATA45 DPPA4 ACTL8 PRY NYX VN1R2 TPRX1 LUZP4 NANOGNB RHOXF2B ANKRD18A OR2V2 WFDC3 FAM236D NKX2-8 INHA DNAJB7 ADAM7 PAGE5
